# nuclear-transcribed mRNA catabolic process, non-stop decay

Organism: Xenopus tropicalis
Source: Gene Ontology annotations
Aspect: biological process
Evidence codes: IBA biological aspect of ancestor; IEA electronic annotation

The chemical reactions and pathways resulting in the breakdown of the transcript body of a nuclear-transcribed mRNA that is lacking a stop codon.

Genes annotated directly (3):
- angel1 (angel homolog 1): involved in, IBA
- angel2 (angel homolog 2): involved in, IBA
- pelo (pelota homolog): acts upstream of or within, IEA

Identifier: GO:0070481
Synonyms: non-stop decay; non-stop mRNA decay; nonstop mRNA decay; nuclear-transcribed mRNA breakdown, non-stop decay; nuclear-transcribed mRNA catabolism, non-stop decay; nuclear-transcribed mRNA degradation, non-stop decay
Parent terms: is a nuclear-transcribed mRNA catabolic process
